# UDP-glucuronate metabolic process

Organism: Mus musculus
Source: Gene Ontology annotations
Aspect: biological process
Evidence codes: IEA electronic annotation; ISO sequence orthology; ISS sequence or structural similarity

The chemical reactions and pathways involving UDP-glucuronate, a substance composed of glucuronic acid in glycosidic linkage with uridine diphosphate.

Genes annotated directly (1):
- Csgalnact1 (chondroitin sulfate N-acetylgalactosaminyltransferase 1): involved in, ISS; IEA; ISO

Further genes annotated to more specific terms (1):
- Ugdh (UDP-glucose dehydrogenase)

Identifier: GO:0046398
Synonyms: UDP-glucuronate metabolism
Parent terms: is a nucleotide-sugar metabolic process; is a carboxylic acid metabolic process
Child terms with annotated genes: UDP-glucuronate biosynthetic process (1)
